Compound: PROPRANOLOL HYDROCHLORIDE
Species: Homo sapiens
Database: DGIdb

Targets (22):
- ABCB1 (ATP binding cassette subfamily B member 1): NCI, PharmGKB
- ADCYAP1 (adenylate cyclase activating polypeptide 1): NCI
- ADRB1 (adrenoceptor beta 1): inhibitor; ChEMBL, DTC, GuideToPharmacology, TEND, TTD, TdgClinicalTrial
- ADRB2 (adrenoceptor beta 2): inhibitor; ChEMBL, DTC, GuideToPharmacology, PharmGKB, TEND
- ADRB3 (adrenoceptor beta 3): inhibitor; GuideToPharmacology
- BDNF (brain derived neurotrophic factor): NCI
- BGLAP (bone gamma-carboxyglutamate protein): NCI
- CCN2 (cellular communication network factor 2): NCI
- COMT (catechol-O-methyltransferase): PharmGKB
- CYP1A2 (cytochrome P450 family 1 subfamily A member 2): DTC, PharmGKB
- CYP2C19 (cytochrome P450 family 2 subfamily C member 19): DTC
- CYP2C9 (cytochrome P450 family 2 subfamily C member 9): DTC
- CYP2D6 (cytochrome P450 family 2 subfamily D member 6 (gene/pseudogene)): DTC, FDA
- CYP3A4 (cytochrome P450 family 3 subfamily A member 4): DTC, NCI
- EHMT2 (euchromatic histone lysine methyltransferase 2): DTC
- G6PD (glucose-6-phosphate dehydrogenase): NCI
- GFAP (glial fibrillary acidic protein): NCI
- HSPB2 (heat shock protein family B (small) member 2): NCI
- HTR1A (5-hydroxytryptamine receptor 1A): inhibitor; GuideToPharmacology
- HTR5A (5-hydroxytryptamine receptor 5A): inhibitor; GuideToPharmacology
- PPARD (peroxisome proliferator activated receptor delta): DTC
- SLC10A1 (solute carrier family 10 member 1): inhibitor; GuideToPharmacology
